# apoptotic cell clearance

Organism: Drosophila melanogaster
Source: Gene Ontology annotations
Aspect: biological process
Evidence codes: IEA electronic annotation; IMP mutant phenotype

The recognition and removal of an apoptotic cell by a neighboring cell or by a phagocyte.

Genes annotated directly (9):
- scb (scab): involved in, IMP PMID:23426364
- NimC4 (Nimrod C4): involved in, IMP PMID:18455990
- Src42A (Src oncogene at 42A): involved in, IMP PMID:18432193
- crq (croquemort): involved in, IMP PMID:34860835
- ced-6 (ced-6): involved in, IMP PMID:19369546; IEA
- Shark (SH2 ankyrin repeat kinase): involved in, IMP PMID:18432193; IMP PMID:19369546
- prtp (pretaporter): involved in, IMP PMID:19927123
- Itgbn (Integrin betanu subunit): involved in, IMP PMID:23426364
- drpr (draper): involved in, IMP PMID:18432193; IMP PMID:18455990; IMP PMID:19369546

Further genes annotated to more specific terms (7):
bsk CG18635 CG32579 Mekk1 egr hep Snx6

Identifier: GO:0043277
Synonyms: apoptotic cell removal; efferocytosis; programmed cell clearance
Parent terms: is a phagocytosis
Child terms with annotated genes: engulfment of apoptotic cell (9); phagosome maturation involved in apoptotic cell clearance (1)
